Organism: Homo sapiens
Source: Harmonizome
Disease- or phenotype-causing gene mutations for heritable human diseases or phenotypes curated from biomedical publications

hypothyroidism, congenital nongoitrous, 5: NKX2-5
thrombophilia, x-linked, due to factor ix defect: F9
immunodeficiency 15: IKBKB
[glutaric aciduria iii]: SUGCT
alpha/beta t-cell lymphopenia with gamma/delta t-cell expansion, severe cytomegalovirus infection, and autoimmunity: RAG1
deafness, autosomal dominant 33: DFNA33
split-hand/foot malformation 4: TP63
{chronic infections, due to mbl deficiency}: MBL2
{diabetes mellitus, insulin-dependent, 3}: IDDM3
{pheochromocytoma, susceptibility to}: MAX, TMEM127
{hypercholesterolemia, familial, modifier of}: APOA2, GHR
epilepsy, myoclonic, familial adult, 3: FAME3
{celiac disease, susceptibility to, 11}: CELIAC11
plasma fibronectin deficiency: FN1
aneurysm, intracranial berry, 7: ANIB7
immunodysregulation, polyendocrinopathy, and enteropathy, x-linked: FOXP3
hyperandrogenism, nonclassic type, due to 21-hydroxylase deficiency: CYP21A2
charcot-marie-tooth disease, type 1b: MPZ
chilblain lupus: TREX1
cutis laxa, autosomal recessive, type ic: LTBP4
polymicrogyria with optic nerve hypoplasia: TUBA8
cataract 9, multiple types: CRYAA
{malignant hyperthermia susceptibility 5}: CACNA1S
arrhythmogenic right ventricular dysplasia, familial, 13: CTNNA3
{hypertension, essential, susceptibility to, 3}: HYT3
microphthalmia, isolated, with coloboma 7: ABCB6
myopia 5: MYP5
seizures, benign familial infantile, 2: PRRT2
psychomotor retardation, epilepsy, and craniofacial dysmorphism: SNIP1
nephrotic syndrome, type 9: COQ8B

Collection: OMIM Gene-Disease Associations
